Organism: Xenopus laevis
Source: Gene Ontology annotations
Aspect: biological process
Evidence codes: IEA electronic annotation; ISS sequence or structural similarity

Genes annotated directly (4):
- rabl3.S (RAB, member of RAS oncogene family-like 3 S homeolog): acts upstream of or within, ISS
- rag2.S (recombination activating gene 2 S homeolog): acts upstream of or within, ISS
- rag1.L (recombination activating gene 1 L homeolog): acts upstream of or within, IEA
- rag1.S (recombination activating gene 1 S homeolog): acts upstream of or within, ISS

GO term: T cell differentiation in thymus
The process in which a precursor cell type acquires the specialized features of a T cell via a differentiation pathway dependent upon transit through the thymus.
Identifier: GO:0033077
Synonyms: thymic T cell differentiation; thymocyte cell differentiation; thymocyte differentiation
Parent terms: is a T cell differentiation
